# TFAP2B (transcription factor AP-2 beta)

Organism: Homo sapiens
Source: TransmiR v3, ChIP-seq

Level 1: binding at a predicted promoter (243):
hsa-mir-3074, hsa-mir-6511a-1, hsa-mir-8072, hsa-mir-626, hsa-mir-12136, hsa-mir-8073, hsa-mir-12129, hsa-mir-9851, hsa-mir-6794, hsa-let-7e, hsa-mir-6800, hsa-mir-4638, hsa-mir-4667, hsa-mir-4775, hsa-mir-199b, hsa-mir-6073, hsa-mir-4434, hsa-mir-3180-1, hsa-mir-639, hsa-mir-4310, hsa-mir-940, hsa-mir-25, hsa-mir-640, hsa-mir-4680, hsa-mir-30e,
hsa-mir-4316, hsa-mir-1243, hsa-mir-3927, hsa-mir-3649, hsa-mir-4296, hsa-mir-661, hsa-mir-5700, hsa-mir-1302-9, hsa-mir-3621, hsa-mir-3650, hsa-mir-6516, hsa-mir-6809, hsa-mir-1286, hsa-mir-6510, hsa-mir-1205, hsa-mir-4745, hsa-mir-99a, hsa-mir-1843, hsa-mir-11401, hsa-mir-125a, hsa-mir-3132, hsa-mir-6871, hsa-mir-6754, hsa-mir-1271, hsa-mir-6751,
hsa-mir-338, hsa-mir-4451, hsa-mir-5584, hsa-mir-12119, hsa-mir-3618, hsa-mir-26a-1, hsa-mir-3678, hsa-mir-6789, hsa-mir-4487, hsa-mir-6782, hsa-mir-3159, hsa-mir-3908, hsa-mir-4746, hsa-mir-4726, hsa-mir-1182, hsa-mir-320b-1, hsa-mir-3935, hsa-mir-1184-2, hsa-mir-2682, hsa-mir-1268b, hsa-mir-181a-2, hsa-mir-4505, hsa-mir-5002, hsa-mir-99b, hsa-mir-6740,
hsa-mir-7973-2, hsa-mir-499a, hsa-mir-12122, hsa-mir-1227, hsa-mir-6889, hsa-mir-7112, hsa-mir-6810, hsa-mir-4757, hsa-mir-106b, hsa-mir-129-2, hsa-mir-4263, hsa-mir-128-1, hsa-mir-3116-1, hsa-mir-1206, hsa-mir-146b, hsa-mir-486-1, hsa-mir-1183, hsa-mir-3178, hsa-mir-4285, hsa-mir-4736, hsa-mir-1306, hsa-mir-670, hsa-mir-4696, hsa-mir-3919, hsa-mir-4511,
hsa-mir-671, hsa-mir-3928, hsa-mir-8075, hsa-mir-658, hsa-mir-6829, hsa-mir-139, hsa-mir-4642, hsa-mir-6837, hsa-mir-7855, hsa-mir-548s, hsa-mir-1184-1, hsa-mir-8082, hsa-mir-1539, hsa-mir-6767, hsa-mir-1303, hsa-mir-4647, hsa-mir-603, hsa-mir-3154, hsa-mir-1250, hsa-mir-7109, hsa-mir-26b, hsa-mir-6859-2, hsa-mir-124-2, hsa-mir-3907, hsa-mir-6863,
hsa-mir-4695, hsa-mir-6499, hsa-mir-6755, hsa-mir-4326, hsa-mir-6756, hsa-mir-7848, hsa-mir-568, hsa-mir-1290, hsa-let-7i, hsa-mir-3199-1, hsa-mir-3677, hsa-mir-4287, hsa-mir-3161, hsa-mir-657, hsa-mir-6743, hsa-mir-6777, hsa-mir-137, hsa-mir-6801, hsa-mir-3198-2, hsa-mir-3609, hsa-mir-6732, hsa-mir-181b-2, hsa-mir-3652, hsa-mir-612, hsa-mir-5787,
hsa-mir-4733, hsa-mir-11181, hsa-mir-582, hsa-mir-3200, hsa-mir-5684, hsa-mir-4256, hsa-mir-4796, hsa-mir-4520-2, hsa-mir-12132, hsa-mir-4710, hsa-mir-93, hsa-mir-24-2, hsa-mir-27a, hsa-mir-1913, hsa-mir-1305, hsa-mir-4323, hsa-mir-4258, hsa-mir-1302-2, hsa-mir-4469, hsa-mir-4514, hsa-mir-10392, hsa-mir-3680-2, hsa-mir-4513, hsa-mir-6818, hsa-mir-4804,
hsa-mir-4269, hsa-mir-1184-3, hsa-mir-7161, hsa-mir-1233-2, hsa-mir-6083, hsa-mir-12133, hsa-mir-4522, hsa-mir-125b-2, hsa-mir-33b, hsa-mir-3663, hsa-mir-3183, hsa-mir-614, hsa-mir-4678, hsa-mir-12114, hsa-mir-4289, hsa-mir-4648, hsa-mir-3664, hsa-mir-1234, hsa-mir-4767, hsa-mir-759, hsa-mir-1255b-2, hsa-mir-3190, hsa-mir-9-3, hsa-mir-4668, hsa-mir-10393,
hsa-mir-4669, hsa-mir-4734, hsa-mir-199a-1, hsa-mir-6730, hsa-mir-939, hsa-mir-181c, hsa-mir-151b, hsa-mir-10525, hsa-mir-1207, hsa-mir-1301, hsa-mir-588, hsa-mir-6859-1, hsa-mir-6843, hsa-mir-606, hsa-mir-181d, hsa-mir-5571, hsa-mir-4530, hsa-mir-548v, hsa-mir-7703, hsa-mir-3714, hsa-mir-6798, hsa-mir-6835, hsa-mir-4515, hsa-mir-4672, hsa-mir-6770-1,
hsa-mir-12127, hsa-mir-5703, hsa-mir-648, hsa-mir-6849, hsa-mir-23a, hsa-let-7c, hsa-mir-6858, hsa-mir-12135, hsa-mir-564, hsa-mir-30c-1, hsa-mir-5693, hsa-mir-6766, hsa-mir-3688-2, hsa-mir-1302-3, hsa-mir-6892, hsa-mir-6745, hsa-mir-1244-1, hsa-mir-3941

Level 2: binding at a promoter supported by high-throughput data (211):
hsa-mir-4803, hsa-mir-3173, hsa-mir-4657, hsa-mir-4315-1, hsa-mir-6792, hsa-mir-4730, hsa-mir-6836, hsa-mir-7851, hsa-mir-6831, hsa-mir-3653, hsa-mir-664a, hsa-mir-579, hsa-let-7f-1, hsa-mir-4644, hsa-mir-3691, hsa-mir-548aa-2, hsa-mir-378j, hsa-mir-17, hsa-mir-3133, hsa-mir-1204, hsa-mir-4799, hsa-mir-1226, hsa-mir-769, hsa-mir-301b, hsa-mir-199a-2,
hsa-mir-6737, hsa-mir-1296, hsa-mir-548e, hsa-mir-92a-1, hsa-mir-3680-1, hsa-mir-1287, hsa-mir-609, hsa-mir-590, hsa-mir-6741, hsa-mir-95, hsa-mir-92b, hsa-mir-6890, hsa-mir-6778, hsa-mir-601, hsa-mir-103a-1, hsa-mir-3177, hsa-mir-643, hsa-mir-6803, hsa-mir-4308, hsa-mir-6825, hsa-mir-6804, hsa-mir-550a-3, hsa-mir-607, hsa-mir-3202-1, hsa-mir-4748,
hsa-mir-4438, hsa-mir-8057, hsa-mir-4498, hsa-mir-6828, hsa-mir-548u, hsa-mir-3121, hsa-mir-761, hsa-mir-4750, hsa-mir-6717, hsa-mir-548a-3, hsa-mir-558, hsa-mir-129-1, hsa-mir-1825, hsa-mir-3155a, hsa-mir-7106, hsa-mir-5192, hsa-let-7a-1, hsa-mir-4453, hsa-mir-3176, hsa-mir-5697, hsa-mir-4424, hsa-mir-548ar, hsa-mir-3944, hsa-mir-6728, hsa-mir-3125,
hsa-mir-887, hsa-mir-765, hsa-mir-4769, hsa-mir-19b-1, hsa-mir-151a, hsa-mir-544b, hsa-mir-3140, hsa-mir-625, hsa-mir-193a, hsa-mir-4725, hsa-mir-5009, hsa-mir-4452, hsa-mir-4735, hsa-mir-6866, hsa-mir-3064, hsa-mir-6830, hsa-let-7d, hsa-mir-5001, hsa-mir-5687, hsa-mir-4774, hsa-mir-3137, hsa-mir-6869, hsa-mir-548c, hsa-mir-5094, hsa-mir-4721,
hsa-mir-5003, hsa-mir-32, hsa-mir-214, hsa-mir-6857, hsa-mir-22, hsa-mir-6746, hsa-mir-33a, hsa-mir-4485, hsa-mir-4800, hsa-mir-5572, hsa-mir-5047, hsa-mir-6786, hsa-mir-345, hsa-mir-6840, hsa-mir-18a, hsa-mir-762, hsa-mir-3199-2, hsa-mir-548l, hsa-mir-1289-1, hsa-mir-7-1, hsa-mir-4444-1, hsa-mir-1302-11, hsa-mir-5000, hsa-mir-6793, hsa-mir-6852,
hsa-mir-3150a, hsa-mir-6802, hsa-mir-1248, hsa-mir-301a, hsa-mir-3611, hsa-mir-149, hsa-mir-130b, hsa-mir-135a-1, hsa-mir-548o-2, hsa-mir-630, hsa-mir-1273d, hsa-mir-1178, hsa-mir-623, hsa-mir-6133, hsa-mir-339, hsa-mir-1237, hsa-mir-3662, hsa-mir-6132, hsa-mir-3656, hsa-mir-6512, hsa-mir-711, hsa-mir-4440, hsa-mir-593, hsa-mir-4639, hsa-mir-933,
hsa-mir-578, hsa-mir-454, hsa-mir-548n, hsa-mir-3153, hsa-mir-1253, hsa-mir-5587, hsa-mir-550a-2, hsa-mir-7976, hsa-mir-571, hsa-mir-6816, hsa-mir-1908, hsa-mir-6812, hsa-mir-20a, hsa-mir-4762, hsa-mir-4523, hsa-mir-19a, hsa-mir-6780b, hsa-mir-619, hsa-mir-365b, hsa-mir-597, hsa-mir-4741, hsa-mir-6821, hsa-mir-7974, hsa-mir-4441, hsa-mir-4470,
hsa-mir-4653, hsa-mir-6125, hsa-mir-4504, hsa-mir-4687, hsa-mir-4315-2, hsa-mir-6862-2, hsa-mir-4786, hsa-mir-3605, hsa-mir-4500, hsa-mir-6862-1, hsa-mir-5690, hsa-mir-6853, hsa-mir-1256, hsa-mir-937, hsa-mir-2467, hsa-mir-5585, hsa-mir-3684, hsa-mir-627, hsa-mir-7150, hsa-mir-5582, hsa-mir-1909, hsa-mir-5096, hsa-mir-611, hsa-mir-3165, hsa-mir-211,
hsa-mir-591, hsa-mir-3692, hsa-mir-1285-1, hsa-mir-3614, hsa-mir-6844, hsa-mir-340, hsa-mir-4744, hsa-mir-659, hsa-mir-6848, hsa-mir-638, hsa-mir-6824
